# Hypoxia

Organism: Homo sapiens
Source: Rat Genome Database disease ontology annotations
Evidence codes: EXP inferred from experiment; IDA direct assay; IEP expression pattern; ISO sequence orthology

Sub-optimal OXYGEN levels in the ambient air of living organisms.

Genes annotated directly (89):
- ACADVL (acyl-CoA dehydrogenase very long chain): EXP from CTD PMID:18258771
- ACO1 (aconitase 1): ISO PMID:26319559
- ACTB (actin beta): EXP from CTD PMID:19579223
- ADK (adenosine kinase): EXP from CTD PMID:19579223
- AHCY (adenosylhomocysteinase): EXP from CTD PMID:19579223
- ALDH1L1 (aldehyde dehydrogenase 1 family member L1): EXP from CTD PMID:19579223
- ALDOB (aldolase, fructose-bisphosphate B): EXP from CTD PMID:19579223
- APOA1 (apolipoprotein A1): EXP from CTD PMID:18258771
- ASL (argininosuccinate lyase): ISO PMID:20567615
- ASS1 (argininosuccinate synthase 1): ISO PMID:20567615
- ATF4 (activating transcription factor 4): EXP from CTD PMID:14604972
- ATP5F1A (ATP synthase F1 subunit alpha): ISO PMID:22401655
- ATP5F1B (ATP synthase F1 subunit beta): EXP from CTD PMID:19579223
- BDNF (brain derived neurotrophic factor): EXP from CTD PMID:16553631
- C1QTNF7 (C1q and TNF related 7): ISO PMID:40504501
- CA9 (carbonic anhydrase 9): EXP from CTD PMID:16954440
- CASP3 (caspase 3): ISO PMID:18466900
- CASR (calcium sensing receptor): ISO PMID:22098336
- CCL2 (C-C motif chemokine ligand 2): ISO PMID:20813992
- CPA2 (carboxypeptidase A2): EXP from CTD PMID:19579223
- CPT1A (carnitine palmitoyltransferase 1A): treatment, ISO PMID:33310031
- CRP (C-reactive protein): IEP PMID:21199168
- CS (citrate synthase): EXP from CTD PMID:19579223
- CTRB1 (chymotrypsinogen B1): EXP from CTD PMID:19579223
- DGKZ (diacylglycerol kinase zeta): ISO PMID:24893663
- EGR1 (early growth response 1): EXP from CTD PMID:12468449
- ELP1 (elongator acetyltransferase complex subunit 1): IEP PMID:22798194
- ESD (esterase D): EXP from CTD PMID:19579223
- FUNDC1 (FUN14 domain containing 1): ISO PMID:22267086 | severity, ISO PMID:27995894
- GAPDH (glyceraldehyde-3-phosphate dehydrogenase): EXP from CTD PMID:19579223
- GNAS (GNAS complex locus): EXP from CTD PMID:20862257
- GPX3 (glutathione peroxidase 3): ISO PMID:24842778
- GRIN1 (glutamate ionotropic receptor NMDA type subunit 1): ISO PMID:21319220; ISO PMID:30928461
- GRIN2A (glutamate ionotropic receptor NMDA type subunit 2A): ISO PMID:21319220; ISO PMID:30928461
- GRIN2B (glutamate ionotropic receptor NMDA type subunit 2B): ISO PMID:21319220; ISO PMID:30928461 | treatment, ISO PMID:24718106
- GRIN2C (glutamate ionotropic receptor NMDA type subunit 2C): ISO PMID:21319220
- GRIN2D (glutamate ionotropic receptor NMDA type subunit 2D): ISO PMID:21319220
- GRIN3A (glutamate ionotropic receptor NMDA type subunit 3A): ISO PMID:21319220; ISO PMID:30928461
- HP (haptoglobin): ISO PMID:3094379
- HSF1 (heat shock transcription factor 1): ISO PMID:22156356
- HSPA1B (heat shock protein family A (Hsp70) member 1B): ISO from CTD PMID:18258771
- HSPD1 (heat shock protein family D (Hsp60) member 1): ISO PMID:17439344
- HTR2A (5-hydroxytryptamine receptor 2A): ISO PMID:16362404
- IL4R (interleukin 4 receptor): ISO PMID:19380795
- IREB2 (iron responsive element binding protein 2): ISO PMID:26319559
- ITPR1 (inositol 1,4,5-trisphosphate receptor type 1): ISO PMID:28072885
- JAK1 (Janus kinase 1): ISO PMID:14703438
- JAK3 (Janus kinase 3): ISO PMID:14703438
- KCNAB1 (potassium voltage-gated channel subfamily A regulatory beta subunit 1): ISO PMID:15890701
- KDM3A (lysine demethylase 3A): ISO PMID:18538129
- MB (myoglobin): ISO PMID:12530625
- MME (membrane metalloendopeptidase): ISO PMID:11557598 | treatment, IDA PMID:11557598
- MPO (myeloperoxidase): EXP from CTD PMID:8552434
- MT-CO1 (mitochondrially encoded cytochrome c oxidase I): treatment, ISO PMID:33310031
- MT-CO2 (mitochondrially encoded cytochrome c oxidase II): treatment, ISO PMID:33310031
- MT-ND1 (mitochondrially encoded NADH dehydrogenase 1): treatment, ISO PMID:33310031
- MT-ND2 (mitochondrially encoded NADH dehydrogenase 2): treatment, ISO PMID:33310031
- NAP1L1 (nucleosome assembly protein 1 like 1): ISO PMID:24893663
- NAP1L4 (nucleosome assembly protein 1 like 4): ISO PMID:24893663
- NME1 (NME/NM23 nucleoside diphosphate kinase 1): EXP from CTD PMID:19579223
- NOS1 (nitric oxide synthase 1): EXP from CTD PMID:10956627
- NOS3 (nitric oxide synthase 3): EXP from CTD PMID:10956627
- NPPA (natriuretic peptide A): EXP from CTD PMID:11311734
- NPPC (natriuretic peptide C): ISO PMID:16677483
- NRF1 (nuclear respiratory factor 1): treatment, ISO PMID:33310031
- OXTR (oxytocin receptor): ISO PMID:18655887
- PCK2 (phosphoenolpyruvate carboxykinase 2, mitochondrial): EXP from CTD PMID:18258771
- PDYN (prodynorphin): EXP from CTD PMID:11311734
- PGF (placental growth factor): ISO PMID:17240241
- PLAT (plasminogen activator, tissue type): EXP from CTD PMID:25331496
- POMC (proopiomelanocortin): EXP from CTD PMID:11311734
- PPARA (peroxisome proliferator activated receptor alpha): treatment, ISO PMID:33310031
- PPARGC1A (PPARG coactivator 1 alpha): treatment, ISO PMID:33310031
- PTGIR (prostaglandin I2 receptor): ISO PMID:40504501
- PTGS2 (prostaglandin-endoperoxide synthase 2): ISO PMID:19710084
- RAD51 (RAD51 recombinase): ISO PMID:21266355
- RPS14 (ribosomal protein S14): EXP from CTD PMID:18258771
- RPS2 (ribosomal protein S2): EXP from CTD PMID:18258771
- SARDH (sarcosine dehydrogenase): EXP from CTD PMID:19579223
- SERPINF1 (serpin family F member 1): ISO PMID:18331686
- SLC6A4 (solute carrier family 6 member 4): ISO PMID:11259539
- SOD1 (superoxide dismutase 1): treatment, ISO PMID:21453737
- SOD2 (superoxide dismutase 2): EXP from CTD PMID:18258771
- SOD3 (superoxide dismutase 3): ISO PMID:15375030
- STAT5B (signal transducer and activator of transcription 5B): ISO PMID:16730240
- TFAM (transcription factor A, mitochondrial): treatment, ISO PMID:33310031
- TFPI (tissue factor pathway inhibitor): EXP from CTD PMID:23727623
- TKT (transketolase): EXP from CTD PMID:19579223
- TRPA1 (transient receptor potential cation channel subfamily A member 1): treatment, ISO PMID:24245768

Further genes annotated to more specific terms (5):
- CRHR1 (corticotropin releasing hormone receptor 1)
- MMP1 (matrix metallopeptidase 1)
- MMP13 (matrix metallopeptidase 13)
- CRHR2 (corticotropin releasing hormone receptor 2)
- CRH (corticotropin releasing hormone)

Identifier: DOID:9002669
Synonyms: Oxygen Deficiencies; Oxygen Deficiency
Parent terms: is a Respiratory Signs and Symptoms
Child terms with annotated genes: Fetal Hypoxia (7)
